apoptotic DNA fragmentation
Danio rerio, ZFIN single-gene phenotypes, by affected structure or process

The cleavage of DNA during apoptosis, which usually occurs in two stages: cleavage into fragments of about 50 kbp followed by cleavage between nucleosomes to yield 200 bp fragments.

Identifier: GO:0006309
Synonyms: DNA catabolic process during apoptosis; DNA catabolism during apoptosis; DNA fragmentation involved in apoptotic nuclear change; endonucleolytic DNA catabolic process involved in apoptosis
Parent terms: is a DNA catabolic process; part of apoptotic nuclear changes
Aspect: biological process

Genes whose perturbation gives this phenotype (1):
- prl (prolactin): (increased rate) WT + MO1-prl ZDB-PUB-081203-14
